Organism: Homo sapiens
Source: Harmonizome dataset GeneRIF Biological Term Annotations
Set type: biological term
Association: gene-biological term associations from literature-supported statements describing functions of genes
Measurement: association by literature curation

Genes (8):
NOS3, STAT3, TNF, CAV1, IFNG, STAT1, JAK2, GCH1

Gene set: gtpch
